Organism: Homo sapiens
Source: ChIP-Atlas target genes
Method: ChIP-seq peaks within 1 kb of the transcription start site, averaged over public experiments; at most 1,000 genes are listed

Genes ranked by mean peak score (1000):
NPAS4, SUB1, XKR7, IQSEC3, INSM2, HTR5A, CPLX2, MTRNR2L2, RAB37, CELSR3, CHGB, L1CAM, GLRA1, MTRNR2L8, IKBKG, EPHA10, BARHL1, BLM, SLC36A1, GCFC2, DTD2, SNAP25, HEMK2, NTSR2, SCRT1,
HECTD1, PTPRS, RBM28, PMS2, AIMP2, ABCC6, CDIP1, MAPK8IP2, LHFPL5, DNAJC6, SLC7A6OS, PRMT7, RMND5A, KDM3A, STX16, NDUFAF5, ESF1, EVI5, MFF, KATNA1, ANKRD36C, CMTR2, DDX1, OGDHL, WTAP,
SOD2, E2F6, PLEKHM3, TMEM106B, KCNK12, GTF3C3, CCDC92B, MRPL44, POLR3E, VGF, SPICE1, ANKRD36, UNC80, HES3, HPCA, MTF2, MED23, ZNF337, HEATR5A, METTL3, HDAC2, SNRPB2, SAYSD1, TRIM44, STK32C,
LRRC27, DYNLT2, ERMARD, PTPRN, CERS6, NUBP1, HEXA, ZNF620, CYB5R4, UBE2Q1, MTIF2, MOB4, LEMD3, RSPH3, MMP24, COMMD1, GOPC, CHRNB2, SST, RANBP3, PEX3, ADAT2, H4C12, ZNF354B, SLC25A21,
OSBPL8, HDAC4, ENOSF1, EFCAB13, RGPD8, RGPD5, NME1-NME2, NME1, TIGD1, EIF4E2, FAM227B, DTWD1, ZNF84, DHRS4, ZFYVE27, TMEM242, BRMS1L, AGPS, G2E3, HM13, TCAIM, SAR1B, SCRT2, SVOP, STMN3,
SNRPB, URGCP, UBE2D4, SEC23A, CDK5RAP1, ZSCAN30, NOC3L, AIP, SMIM26, MIPOL1, SLC39A3, PTDSS1, MTERF3, SOWAHC, SEPTIN10, EPM2A, CASC3, AAR2, PET117, KAT14, ODC1, BAG6, NUF2, FAM177A1, LTV1,
XRN2, NOL7, CHRM4, RABGGTA, STK25, MARCHF4, STX18, RBM18, NPPB, MRRF, RBM45, TM9SF1, SLC12A5, RAD50, ITPRID2, POLR2J3, NRL, DCAF11, PKP4, HSPE1-MOB4, HSPE1, HSPD1, PYURF, PIGY, HERC3,
SCFD1, HBQ1, TMEM230, PTPN4, POLE4, PSMD7, NBPF1, ACBD6, RRN3, DIABLO, FANCL, CPQ, DHRS4L2, IPO4, MAPK8, PMVK, DDX18, ANKAR, MRS2, TRMT61B, CNPY3, ZMPSTE24, NEURL2, CTSA, C17orf75,
LCLAT1, SPAG16, UFSP1, THOC3, ZCCHC7, NOL3, TTPAL, NHLRC1, VRK2, TSEN15, NAE1, DNAH14, ACSL3, SEZ6, RFC1, SRSF2, RGPD6, MFSD11, GINS1, NCOA3, PSMD14, SRP54, ZSCAN12, CPPED1, SCAND1,
CRLS1, RDH14, STAT3, METTL9, TRIM37, CCDC88A, H4C11, CX3CL1, C10orf88, ABCA3, OLA1, ATP5F1E, PGBD5, HNRNPD, SULT6B1, STEAP2, PSMF1, MED31, CEBPZOS, C17orf100, SRRM3, USPL1, PHF3, MNAT1, HMGB1,
ERCC4, COX18, CCT2, RANBP2, NABP1, TMEM170A, MARCHF7, RALGAPA1, ERLEC1, ASB3, UGGT1, TINF2, MMADHC, LUC7L, SLC35F5, DNAJC11, CISD1, ZSCAN9, TACO1, RNASEH1, ENO1, THUMPD2, SLC35A3, PELI1, USP14,
OXA1L, MRTFB, DCAF10, WDR36, PSMD3, ZNF783, WDR35, WDR11, UCHL5, RO60, OPA1, NCOA5, ZSWIM7, TTC19, TRMT6, MCM8, LONP2, EPS8, CCNL1, C14orf119, ACIN1, ABCC11, ZNF292, POLR2C, KAT5,
PIGF, LRRC59, CRIPT, FAM228B, BCL7C, SCGN, MARCHF8, VWC2L, TMX4, GDAP1L1, PDE1C, TUBGCP3, MTHFS, PSMD6, PIK3R3, PCNA, CCT4, ATIC, ZNF23, MIA2, AP1G2, SNX17, IKZF3, EIF2B4, TMA16,
NET1, KANSL3, DPY19L4, ZC3H6, SEC31A, GOT2, EFHD1, FAAH, TARS3, RPL31, GDAP1, FTCDNL1, TMEM186, TMEM181, SNRPD1, PMM2, NOP14, GRK4, CEP295, XPO5, POLH, DCP1B, SEH1L, NAGK, COPS7B,
NFKBIA, ARL6IP1, ABLIM1, TRIP4, EBAG9, CUL5, TRDMT1, KPNB1, ZNG1E, RMDN2, PGRMC2, MRPL45, ACAD9, MRPL58, EXD1, CHP1, ZNF219, UTP11, TEFM, EXOC6B, DNAJC10, DHDDS, DENND6A, ATP7B, ALG11,
ZNF425, ZNF398, ZMYM1, SF3B6, KIAA1586, GRM1, DNAJA2, RNF130, PNPT1, OSTM1, GORASP2, GADD45A, EIF4A3, DCLRE1C, STAM2, SLC25A32, DCAF13, PCK2, MTX2, MANBAL, CHCHD2, AHCY, AARS2, H4C15, H4C14,
FITM2, VTA1, TSEN54, RPS6, PNN, NMBR, NCOA7, IFT57, CASKIN2, ACYP2, XYLB, WBP2, TANK, NGDN, MRPL3, CDC27, ASNSD1, ASDURF, WASHC2C, MBIP, PIGBOS1, PIGB, G6PC3, ZFR, IRF9,
H3C3, EIF2D, COPS7A, CDC73, AATF, PREPL, PALB2, ORC2, L3HYPDH, JKAMP, DCTN5, DCP1A, CAMKMT, SIRT1, NPHP1, CFL2, STXBP6, ERI1, DDX19B, TOB1, RUVBL1, RPTOR, PSMG4, EEFSEC, TRMT11,
MIS18BP1, GOSR2, WDR89, FUS, EIF2S2, EDEM2, RWDD1, PYCR1, UBE2D3, SMG1, GTF2H2, ZNF248, ZFP1, RPS7, CCDC107, ANAPC11, ALYREF, ZNF451, UNC50, PIGU, COA5, GZF1, GEMIN2, CBFA2T2, ATG10,
SLC25A13, BIRC6, GRIA2, SRPK1, PSME4, PHF20, IMMP1L, ELP4, CLTC, BBS5, SPOP, ORC4, NANP, MBD5, ITFG2, SNX5, NOB1, MGME1, CSTF1, CRBN, CKLF-CMTM1, CKLF, AURKA, ALG1, ADGRG6,
ZNF232, WDFY1, SARAF, RTF2, RSL1D1, RBM12, MRPS23, MCUR1, CPNE1, WDR43, SFT2D3, NOL10, USP42, USP40, SLC30A5, RABL2B, PRKDC, PMS1, ORMDL1, MCM4, IARS1, GTF2H2C_2, ANKRD36B, USP37, DDX56,
CNOT9, CDCA7, CCDC138, IFT70A, TOMM34, STAT1, DHX40, XTBD1, BCL7B, WDSUB1, CSE1L, ATXN7L3B, RPL5, NOP9, LDAH, FER, DNAJC19, DHRS1, FANCA, DNAJC27, SRSF1, SEC22C, REXO5, PSMD12, NKTR,
ERI2, CCT7, SLC24A1, INTS14, TTC23L, STT3B, PPIL3, NIF3L1, NHEJ1, LATS1, AHI1, AARS1, ZKSCAN2, ZGPAT, THNSL1, RPS3A, PFN2, PDE7A, MRPL16, LAMP1, GALK2, FBXO33, EXOSC6, ZNG1C, ARFRP1,
TAF1B, SNF8, SLX1B, SLX1A, PPP1CB, MDP1, KAAG1, HMGN3, GATAD2A, EXOC2, DCDC2, BPHL, BOLA2B, BOLA2, AKR1A1, ZNF770, STK4, PKIG, MRPL19, FOXJ3, EIF2B3, TDRKH, MARS2, LOC389831, BTF3,
BAG2, SACK1D, TMEM268, TCFL5, SCAF11, PM20D2, LSM6, EIF3CL, EIF3C, CALM1, ANKEF1, SSB, SRFBP1, NXF1, GTF3A, GCA, FBXO31, EXOG, EAPP, CENPS-CORT, CENPS, PYGB, PCCB, CISD2, TNPO1,
THAP5, SMPDL3A, RPGRIP1L, PCTP, KCTD5, FTO, DNAJB9, APOB, AKAP10, WDR33, SLC25A46, METTL8, IFT52, DCAF17, CRH, STARD4, NARS1, MTHFD2, MPHOSPH10, MCEE, FAM120B, NT5DC1, GMCL1, TBC1D13, MAP3K3,
RPP21, PCNX4, PCBD2, KLHL9, ATR, ZNF484, RPL23, MAP1LC3B, LUC7L3, TSLIG3A, CCDC88C, C15orf61, WASHC1, PSMA1, MMAA, DYRK4, PEX39, NSFL1C, DPY30, TRPC4AP, SDR39U1, PTP4A2, NDUFA10, NCKIPSD, MFAP3,
GARS1, FAM114A2, TRAF6, SLC38A1, SF3A3, RAG1, RAE1, MAPK14, DEPDC1B, UTP18, SMARCAL1, MRPL21, MBTD1, IGHMBP2, FRG1, TSFM, TRIM27, TOB2, FN1, DTNBP1, COQ7, WDR27, UBFD1, NOL11, EARS2,
DDX19A, C6orf120, TTC4, SRSF11, POLR2D, PDCL3, NUP153, MXD1, INTS2, FXN, FUCA2, DHRS7, DDX46, CDC5L, SLC30A6, SDCBP, NOCT, NFU1, NAA20, MRPS31, LRRC8B, CD8A, CC2D2B, ZKSCAN8, RBM7,
MYH7B, MTHFD2L, MRPS15, GSS, CTBS, C11orf71, ROMO1, RAB18, PGLS, NFS1, MRPL17, IST1, FERMT1, CAAP1, AP5S1, ZC3H15, TRAPPC6B, TMEM248, SEC14L1, MOGAT1, KAT7, FEM1B, AP3S1, PDIA3, HACE1,
GPR6, EPB41L4B, EEA1, ZNG1B, BCAT1, ARPP19, NUCLEOLIN, FMNL3, FAN1, EIF2AK1, C6orf89, BMS1, ABT1, ZNF420, ZNF280D, TIPIN, SMIM15, SLC25A28, RAD9A, PPP2R3B, NDUFA12, MBTPS2, DARS1, CACYBP, C6orf136,
FUT8, DNAJC25-GNG10, DNAJC25, CDKN2AIP, UBOX5, TXNDC9, TSN, RNF146, PDXDC1, PDRG1, PDP2, FASTKD5, EIF5B, CNOT2, CEP135, CCDC66, HAPSTR1, ATP5MC2, AHCYL1, NSUN5, MRPL24, MRM3, KIZ, INPP1, HAUS4,
GLOD4, DPP8, CTNNB1, COMMD8, USP53, FAABTP, SCAMP5, PSME3, PHOSPHO2, CFAP210, UFL1, TP53RK, SPOPL, SPNS1, PRADC1, NAT10, ID2, ESD, THBS4, TFAM, TDG, SEC61B, RAB11FIP1, MTX3, HINT3,
DBI, C2orf76, ALG2, TMED4, STEAP1, RRP9, RGS2, PARP3, CHGA, AMMECR1L, SRSF4, RPL37A, PSTK, H2BC17, H2AC17, GID8, FH, DIDO1, ATP5MC3, USP24, THTPA, RPS15A, LRP6, HINFP, DIS3L2,
CNBP, TRIM25, NPM1, LSM8, LACC1, CCDC122, SUGCT, SLC35H1, PUM2, OSER1, MSL2, MPLKIP, MAT2A, BLOC1S6, ZNF778, ZFP30, XKR9, SLC25A36, PSMD9, POGK, LACTB2, KIAA1958, HPD, DUSP11, HSDL2-AS1,
ZNF326, RPL22, RBBP9, PPP1R3C, PEDS1-UBE2V1, PEDS1, HAAO, DCPS, CPE, COG7, CNEP1R1, CEP131, VARS2, UGP2, TSGA10, TMEM14A, RPIA, RINT1, RIF1, PGD, MRPL40, KDM1A, HIRA, GTF2H2C, CYP27A1,
C2orf15, ZNF391, TIGD6, TARDBP, RNF6, PAAF1, NAGA, HNRNPAB, HMGXB3, TSLIG3B, DUSP28, DCBLD2, COA4, ANKMY1, AHR, USP45, TTC32, TRIM26, TOMM5, SRSF6, PGBD1, FAT4, ERCC6L2, CNPPD1, CHEK1,
TMED5, SPTBN1, RPL21, RIOK1, GPCPD1, CCDC18, CAGE1, SUGP2, SLC25A10, RSRC1, MRPL39, MAVS, KLHL12, GHITM, DTD1, DR1, ARMC6, ARL14EP, AMZ2, ZSCAN26, ZBTB9, SRCAP, SLC9A8, RIPK1, RAB3C,
LOC730183, DUS2, DNMT3A, DDX28, ADISSP, YTHDF2, NFYC, MRPL53, CTNNBL1, BZW1, ALS2, VPS16, TATDN3, STIP1, RPL6, RNF115, PTPN11, POLR3C, PCED1A, NSL1, MRPL33, CRNKL1, CFAP61, CCN2, ZNG1F,
RALGAPB, DYNLRB1, COCH, CD2AP, CALM2, ADK, TENT4B, SCO1, PDE3B, MLH1, LRP12, GTF2IRD2B, EPM2AIP1, EIF3E, ADPRM, ZNF780B, TRPM7, SLC35A1, SECISBP2L, POLR3G, PITRM1, MBLAC2, ITGAV, FZD5, FAM133B

Factor: ZNF782 (zinc finger protein 782)
